profilin binding
Homo sapiens, Gene Ontology annotations

Binding to profilin, an actin-binding protein that forms a complex with G-actin and prevents it from polymerizing to form F-actin.

Identifier: GO:0005522
Parent terms: is a protein binding
Aspect: molecular function
Evidence codes: IBA biological aspect of ancestor; IDA direct assay; IEA electronic annotation; IPI physical interaction; ISS sequence or structural similarity; TAS traceable author statement

Genes annotated directly (12):
- ACTG1 (actin gamma 1): enables, IDA PMID:28493397
- CTTN (cortactin): enables, IPI with PFN1 (occurs in smooth muscle tissue; part of positive regulation of smooth muscle contraction) PMID:24700464
- DBN1 (drebrin 1): enables, ISS
- DIAPH1 (diaphanous related formin 1): enables, IEA
- ENAH (ENAH actin regulator): enables, IBA
- EVL (Enah/Vasp-like): enables, ISS; IBA
- FMNL1 (formin like 1): enables, IEA
- HTT (huntingtin): enables, IPI with PFN1 PMID:18573880
- PCLO (piccolo presynaptic cytomatrix protein): enables, ISS; IEA
- RHOQ (ras homolog family member Q): enables, IPI with UniProtKB:P62962 PMID:10445846
- VASP (vasodilator stimulated phosphoprotein): enables, IPI with PFN1 PMID:17914456; IBA
- WIPF1 (WAS/WASL interacting protein family member 1): enables, TAS PMID:9405671
